# NMDA glutamate receptor activity (GO:0004972)

Organism: Homo sapiens
Source: miEAA, GO Annotations indirect mature

microRNAs (136):
hsa-miR-125b-5p, hsa-miR-1912-3p, hsa-miR-3941, hsa-miR-2116-3p, hsa-miR-329-3p, hsa-miR-190a-3p, hsa-miR-3914, hsa-miR-6893-5p, hsa-miR-542-5p, hsa-miR-6808-5p, hsa-miR-7515, hsa-miR-519d-5p, hsa-miR-6833-3p, hsa-miR-3679-5p, hsa-miR-6752-5p, hsa-miR-3183, hsa-miR-6873-3p, hsa-miR-3190-3p, hsa-miR-3665, hsa-miR-297, hsa-miR-5589-3p, hsa-miR-603, hsa-miR-765, hsa-miR-2355-5p, hsa-miR-3160-5p,
hsa-miR-6769b-3p, hsa-miR-4766-5p, hsa-miR-6804-5p, hsa-miR-6502-3p, hsa-miR-373-5p, hsa-miR-3925-5p, hsa-miR-4303, hsa-miR-4710, hsa-miR-511-3p, hsa-miR-5581-5p, hsa-miR-670-3p, hsa-miR-1295b-5p, hsa-miR-5699-5p, hsa-miR-4469, hsa-miR-517a-3p, hsa-miR-3123, hsa-miR-3928-3p, hsa-miR-4779, hsa-miR-1470, hsa-miR-6806-5p, hsa-miR-1277-5p, hsa-miR-4691-5p, hsa-miR-23b-3p, hsa-miR-6795-3p, hsa-miR-3915,
hsa-miR-6732-5p, hsa-miR-6858-3p, hsa-miR-525-5p, hsa-miR-616-5p, hsa-miR-5010-3p, hsa-miR-500a-5p, hsa-miR-3130-5p, hsa-miR-125a-3p, hsa-miR-6817-3p, hsa-miR-517c-3p, hsa-miR-4670-5p, hsa-miR-519e-5p, hsa-miR-6124, hsa-miR-335-5p, hsa-miR-6745, hsa-miR-130b-5p, hsa-miR-4769-3p, hsa-miR-1185-5p, hsa-miR-4297, hsa-miR-4267, hsa-miR-6792-3p, hsa-miR-192-3p, hsa-miR-4753-3p, hsa-miR-216a-5p, hsa-miR-1265,
hsa-miR-1228-3p, hsa-miR-4768-5p, hsa-miR-6515-3p, hsa-miR-6077, hsa-miR-3614-3p, hsa-miR-6887-3p, hsa-miR-223-5p, hsa-miR-3691-3p, hsa-miR-940, hsa-miR-7110-5p, hsa-miR-567, hsa-miR-4723-3p, hsa-miR-216b-5p, hsa-miR-4736, hsa-miR-6840-3p, hsa-miR-3924, hsa-miR-483-3p, hsa-miR-4692, hsa-miR-7110-3p, hsa-miR-6842-5p, hsa-miR-495-5p, hsa-miR-515-5p, hsa-miR-501-5p, hsa-miR-4257, hsa-miR-7-5p,
hsa-miR-3154, hsa-miR-4482-5p, hsa-miR-148a-5p, hsa-miR-6751-3p, hsa-miR-363-5p, hsa-miR-4762-3p, hsa-miR-6867-5p, hsa-miR-5189-3p, hsa-miR-6807-5p, hsa-miR-1179, hsa-miR-520a-5p, hsa-miR-136-5p, hsa-miR-6800-3p, hsa-miR-362-3p, hsa-miR-126-3p, hsa-miR-411-5p, hsa-miR-5011-5p, hsa-miR-4667-3p, hsa-miR-873-5p, hsa-miR-4514, hsa-miR-6770-5p, hsa-miR-8485, hsa-miR-1276, hsa-miR-1199-5p, hsa-miR-583,
hsa-miR-6747-5p, hsa-miR-532-3p, hsa-miR-1304-3p, hsa-miR-3180-5p, hsa-miR-6849-3p, hsa-miR-5196-3p, hsa-miR-371b-5p, hsa-miR-6832-5p, hsa-miR-3184-3p, hsa-miR-6749-3p, hsa-miR-657
